Experiment (factor, cell type, genome): NR2C2 GM12878 HG19
Species: Homo sapiens
Database: ChEA3, ENCODE ChIP-seq library
Content: genes bound by the factor in one ENCODE ChIP-seq experiment

Putative targets (547):
ABHD17B, ACAD10, ACBD3, ACO2, ACOT8, ACP4, ACY3, ADAT3, ADGRF3, AFG2A, AGPS, AIDA, ALG14, ALKBH1, ANKIB1, ANKRD30BL, ANXA11, AP4B1, ARFRP1, ARHGAP45, ARL6IP6, ARSK, ASB8, ASGR2, ASXL1,
ATP11A, ATP12A, ATP5ME, ATP5PF, ATP6V1A, AURKA, B4GALT1, B4GALT4, BABAM2, BANF1, BATF2, BAZ1B, BCCIP, BNIP2, BOD1L1, BRAP, BRD3OS, BRD8, BRD9, BROX, BSDC1, C2CD2, C2CD5, C8G, CALML5,
CAND1, CARF, CASC2, CCDC12, CCDC142, CCDC146, CCDC47, CCDC51, CCDC59, CCDC71, CCDC77, CCT8, CCZ1B, CD300A, CD7, CDC123, CDKL3, CENATAC, CHCHD1, CHCHD4, CHMP4B, CLNS1A, CLUH, CNOT2, CNOT9,
COASY, COG3, COMMD3, COMMD3-BMI1, COPS4, COX15, COX16, COX17, COX19, CPPED1, CPSF4, CSAD, CSF2RA, CSNK1G1, CSTF1, CSTF3, CTR9, CUTC, CWC15, CYP20A1, DCAF5, DCLRE1B, DCP1B, DCTN5, DCTN6,
DDA1, DDR2, DDX11L2, DDX42, DERL1, DHX35, DHX57, DHX8, DICER1, DICER1-AS1, DIS3L2, DMAP1, DNAJA2, DNAJC11, DNAJC14, DPCD, DPH1, DPH7, DPP9, DUS1L, DUS3L, DUT, DYNC2H1, DYNC2I1, DYNLRB1,
EBAG9, ECSIT, EEF1B2, EFL1, EHMT1, EIF1AD, EIF2B3, EIF3M, EIPR1, EMG1, ERCC4, ERI3, ESRRA, EXOC2, EYA3, FADS3, FAM114A2, FAM120C, FAM193B, FAN1, FBXL15, FBXL19, FBXL19-AS1, FBXO30, FBXO36,
FBXO7, FBXW5, FCMR, FGF14-IT1, FKBPL, FOXS1, FTSJ3, GABPA, GALNT4, GANAB, GBE1, GBF1, GCC2, GCN1, GFM1, GINS3, GLRX5, GMPR2, GOLGA4, GOLGB1, GORASP1, GPATCH8, GPHN, GPR108, GPS2,
GSDMD, GTF2A2, GTF2F1, HDGF, HEATR5A, HEXD, HIPK2, HMGXB4, HNRNPUL2, HNRNPUL2-BSCL2, HPD, HSPA5, HUS1, IFFO1, IFT20, IGSF9B, IKZF2, IMPACT, INO80, INO80B, INO80B-WBP1, INTS1, INTS4, IQCK, KAT8,
KCNN4, KDM4D, KDM5A, KDM8, KIAA0319L, KIAA0825, KIF20A, KISS1, KLHDC10, KLHL28, KMT5A, KRAS, KRIT1, LACTB, LAMTOR3, LARP4, LAS1L, LASP1, LMTK3, LNP1, LRIF1, LRP12, LRPPRC, LRRFIP2, LSM7,
LYSMD1, MAFG, MANBAL, MANEA, MAP3K11, MAP3K6, MARCKSL1, MASTL, MCRS1, MDH1, MED8, MFAP3, MIGA1, MILIP, MIR148A, MIR23B, MIR27B, MIR3177, MIR4664, MIR4690, MIR4754, MIR663B, MLST8, MMEL1, MORC2,
MORN2, MRPL11, MRPL20, MRPL33, MRPL36, MRPL4, MRPL43, MRPL53, MRPS10, MRPS15, MRPS16, MRPS23, MRPS28, MSANTD4, MTA1, MTMR14, MTRF1, NAA15, NAA50, NACA, NACC1, NACC2, NCDN, NDUFA5, NDUFB7,
NDUFC1, NDUFS1, NDUFS6, NEDD8, NEDD8-MDP1, NEK9, NFS1, NFXL1, NMI, NOL7, NR2C1, NUDT5, NUDT6, NUP107, NUP37, OGFR, OR10S1, ORC3, OSBP, PAK4, PALB2, PAM16, PARL, PCBP1, PCBP1-AS1,
PCBP2, PCNX3, PET117, PEX1, PEX13, PEX14, PEX16, PGD, PGGT1B, PHB2, PHF12, PHF5A, PHRF1, PIKFYVE, PKD1L1, PLA2G15, PLEKHJ1, PLVAP, PMPCB, PNISR, PNPLA4, POC1B, POC1B-GALNT4, POLL, POLRMT,
POMT1, POU2F2, PPIH, PPM1B, PRDM4, PRKACA, PRPF40A, PRPF6, PRRT3, PSD, PSMA6, PSMB7, PSMC5, PSMD14, PSMD3, PSMD9, PSMG4, PTAR1, PTCD1, PTGR3, PUS10, PYCR3, PYM1, QSOX2, RAB11FIP2,
RAD54L, RAF1, RALA, RANBP1, RARS2, RASAL2, RASGRF1, RBKS, RBM38, RBM48, RBM8A, RBSN, REV3L, RIF1, RNF121, ROMO1, RPF1, RPL22, RPL23AP53, RPL27, RPL29, RPL31, RPL34, RPL35, RPRD1B,
RPS14, RPS15A, RPS20, RPS21, RPS25, RPS26, RPS3A, RPS5, RPS6KC1, RRAS, RREB1, RSRC1, RWDD1, S100PBP, SACK1H, SAMD10, SAMM50, SAP18, SART1, SAXO2, SBNO2, SCAF1, SCAMP4, SCAP, SCARNA13,
SCLY, SCNM1, SDHAF1, SDHD, SDR39U1, SEC24C, SELENOI, SEPTIN1, SF3A2, SF3B4, SGSM2, SHPRH, SIGIRR, SIPA1, SKIC3, SLC25A17, SLC25A6, SLF1, SLIRP, SMARCD2, SMYD5, SNHG10, SNIP1, SNORD51, SNORD54,
SNRNP200, SNRPA, SNRPA1, SNRPB2, SNRPF, SNX18, SNX29, SNX32, SOAT2, SPATA2, SPPL2B, SRCAP, SRP54, SRP72, SRSF6, SRXN1, SSH1, ST3GAL6, STK11, STOML2, STX18, STX18-AS1, SUPT16H, SURF6, SZT2,
TAF1A, TAF2, TAF3, TAF5L, TAF6L, TAOK3, TAS1R3, TBC1D10C, TBC1D14, TBC1D22A, TBCD, TBXAS1, TCEA1, TENT2, TEX2, THAP1, THOC2, TIMCC, TIMM8B, TIMMDC1, TMA7, TMBIM4, TMCO1, TMED10, TMEM101,
TMEM167B, TMEM198B, TMEM25, TMEM43, TNFAIP1, TNFSF9, TNNI1, TOGARAM1, TOMM40, TOMM70, TPK1, TRAF3IP2-AS1, TRAPPC12, TRAPPC4, TRIM23, TRIP10, TRIP12, TRIP13, TRMT1, TRMT2A, TSHZ1, TSR1, TSR2, TTC21A, TTC31,
TTC9C, TTI1, TTLL1, TTYH1, TUG1, TWF2, TYW5, U2SURP, UBE2G2, UBE2QL1, UBL5, UQCC1, URB2, UROS, USP37, USP38, UTP23, VAMP4, VPS13D, VPS28, VPS54, VPS72, WDPCP, WDR12, WDR13,
WDR7, WTAP, YARS1, YIF1B, YME1L1, ZBTB6, ZDHHC15, ZFR, ZGPAT, ZHX1, ZMIZ2, ZNF3, ZNF302, ZNF446, ZNF513, ZNF567, ZNF596, ZNF740, ZNF764, ZNHIT2, ZNHIT3, ZSWIM3
